Kinase: STK16 (serine/threonine kinase 16)
Organism: Homo sapiens
Source: KEA3, mentha library
Content: binding partners from mentha

Interacting proteins (98):
- ADAMTSL4 (ADAMTS like 4)
- AGR2 (anterior gradient 2, protein disulphide isomerase family member)
- ATG4B (autophagy related 4B cysteine peptidase)
- ATP23 (ATP23 metallopeptidase and ATP synthase assembly factor homolog)
- BAG3 (BAG cochaperone 3)
- BHLHA9 (basic helix-loop-helix family member a9)
- BLTP3A (bridge-like lipid transfer protein family member 3A)
- CALCOCO2 (calcium binding and coiled-coil domain 2)
- CBX3 (chromobox 3)
- CCDC33 (coiled-coil domain containing 33)
- CFP (complement factor properdin)
- CNTF (ciliary neurotrophic factor)
- CRX (cone-rod homeobox)
- CSKMT (citrate synthase lysine methyltransferase)
- CSNK2B (casein kinase 2 beta)
- DCAF10 (DDB1 and CUL4 associated factor 10)
- DDIT4L (DNA damage inducible transcript 4 like)
- DNAJA3 (DnaJ heat shock protein family (Hsp40) member A3)
- DRG1 (developmentally regulated GTP binding protein 1)
- EBLN2 (endogenous Bornavirus like nucleoprotein 2)
- EFEMP2 (EGF-like fibulin extracellular matrix protein 2)
- EFHC2 (EF-hand domain containing 2)
- ELK1 (ETS transcription factor ELK1)
- EXT2 (exostosin glycosyltransferase 2)
- FLACC1 (flagellum associated containing coiled-coil domains 1)
- FRS3 (fibroblast growth factor receptor substrate 3)
- FXR1 (FMR1 autosomal homolog 1)
- GABPA (GA binding protein transcription factor subunit alpha)
- HNF4A (hepatocyte nuclear factor 4 alpha)
- ICA1 (islet cell autoantigen 1)
- IKBKE (inhibitor of nuclear factor kappa B kinase subunit epsilon)
- IKZF3 (IKAROS family zinc finger 3)
- INCA1 (inhibitor of CDK, cyclin A1 interacting protein 1)
- KCTD14 (potassium channel tetramerization domain containing 14)
- KCTD17 (potassium channel tetramerization domain containing 17)
- KPRP (keratinocyte proline rich protein)
- KRT31 (keratin 31)
- KRTAP1-1 (keratin associated protein 1-1)
- KRTAP10-3 (keratin associated protein 10-3)
- KRTAP10-5 (keratin associated protein 10-5)
- KRTAP10-7 (keratin associated protein 10-7)
- KRTAP10-8 (keratin associated protein 10-8)
- KRTAP10-9 (keratin associated protein 10-9)
- KRTAP11-1 (keratin associated protein 11-1)
- KRTAP13-1 (keratin associated protein 13-1)
- KRTAP13-2 (keratin associated protein 13-2)
- KRTAP26-1 (keratin associated protein 26-1)
- LINC00574 (long independently transcribed non-coding RNA 574)
- LPAL2 (lipoprotein(a) like 2 (pseudogene))
- MELK (maternal embryonic leucine zipper kinase)
- MEOX2 (mesenchyme homeobox 2)
- MGAT5B (alpha-1,6-mannosylglycoprotein 6-beta-N-acetylglucosaminyltransferase B)
- MIER3 (MIER family member 3)
- MIIP (migration and invasion inhibitory protein)
- MKKS (MKKS centrosomal shuttling protein)
- MTUS2 (microtubule associated scaffold protein 2)
- NAA80 (N-alpha-acetyltransferase 80, NatH catalytic subunit)
- NAGK (N-acetylglucosamine kinase)
- NCCRP1 (NCCRP1, F-box associated domain containing)
- NIF3L1 (NGG1 interacting factor 3 like 1)
- NOAZFP (nucleolar atypical zinc finger)
- NOTCH2NLA (notch 2 N-terminal like A)
- PASK (PAS domain containing serine/threonine kinase)
- PCSK5 (proprotein convertase subtilisin/kexin type 5)
- PKNOX2 (PBX/knotted 1 homeobox 2)
- PLA2G10 (phospholipase A2 group X)
- PLSCR1 (phospholipid scramblase 1)
- PLSCR3 (phospholipid scramblase 3)
- POF1B (POF1B actin binding protein)
- PRDM6 (PR/SET domain 6)
- PRKAR1B (protein kinase cAMP-dependent type I regulatory subunit beta)
- PTH1R (parathyroid hormone 1 receptor)
- REL (REL proto-oncogene, NF-kB subunit)
- RFX6 (regulatory factor X6)
- ROCK2 (Rho associated coiled-coil containing protein kinase 2)
- RPIA (ribose 5-phosphate isomerase A)
- RSPO4 (R-spondin 4)
- SAXO1 (stabilizer of axonemal microtubules 1)
- SKIL (SKI like proto-oncogene)
- SNRK (SNF related kinase)
- SNRPN (small nuclear ribonucleoprotein polypeptide N)
- SPRY2 (sprouty RTK signaling antagonist 2)
- STK16 (serine/threonine kinase 16)
- TCF12 (transcription factor 12)
- TCF4 (transcription factor 4)
- TGIF1 (TGFB induced factor homeobox 1)
- TLE5 (TLE family member 5, transcriptional modulator)
- TNFAIP1 (TNF alpha induced protein 1)
- TRAF3IP2 (TRAF3 interacting protein 2)
- TRIM27 (tripartite motif containing 27)
- TRIM42 (tripartite motif containing 42)
- TRIP6 (thyroid hormone receptor interactor 6)
- TUBB3 (tubulin beta 3 class III)
- TUBB8 (tubulin beta 8 class VIII)
- USP54 (ubiquitin specific peptidase 54)
- VHL (von Hippel-Lindau tumor suppressor)
- ZNF343 (zinc finger protein 343)
- ZNF774 (zinc finger protein 774)
